# regulation of Notch signaling pathway

Organism: Drosophila melanogaster
Source: Gene Ontology annotations
Aspect: biological process
Evidence codes: IBA biological aspect of ancestor; IEA electronic annotation; IMP mutant phenotype

Any process that modulates the frequency, rate or extent of the Notch signaling pathway.

Genes annotated directly (3):
- crb (crumbs): involved in, IEA
- Psn (Presenilin): involved in, IMP PMID:21822800
- mib1 (mind bomb 1): involved in, IMP PMID:15760269

Genes annotated directly: involved in, IBA (5):
- Pgant35A (Polypeptide N-acetylgalactosaminyltransferase 35A)
- fng (fringe)
- Nle (Notchless)
- l(2)gl (lethal (2) giant larvae)
- neur (neuralized)

Further genes annotated to more specific terms (81):
Tom, Tsp26A, E(spl)malpha-BFM, Imp, Ocho, CG14174, mRpL4, Tsp3A, insv, Usp12-46, Ehbp1, Hipk, aspr, Gmd, dx, wap, htk, mir-ban, eIF3h, H, mir-996, l(2)gd1, rumi, Sirt1, EndoGI,
krz, Nedd4, Su(dx), ebi, baz, eIF3f1, shams, Eps-15, Traf6, uif, Usp10, pigs, Tsp86D, E(spl)m4-BFM, E(spl)m6-BFM, Elba1, mir-1, C901, Delta, aux, mir-125, O-fut1, phyl, mir-124, spdo,
Su(H), hbs, mir-279, ed, mir-79, Nak, BobA, mask, CycG, insb, amrt, amx, mir-305, Cbl, sno, Ndfip, Elba2, Uvrag, lqf, CG31139, Akap200, numb, mir-8, Dap160, bisc,
Xxylt, Brd, E(spl)m2-BFM, Fkbp14, Mnr, msn

Identifier: GO:0008593
Synonyms: regulation of N signaling pathway; regulation of N signalling pathway; regulation of Notch signalling pathway
Parent terms: is a regulation of signal transduction
Regulates: regulates Notch signaling pathway
Child terms with annotated genes: negative regulation of Notch signaling pathway (44); positive regulation of Notch signaling pathway (50)
